# integrator complex

Organism: Arabidopsis thaliana
Source: Gene Ontology annotations
Aspect: cellular component
Evidence codes: IBA biological aspect of ancestor; IEA electronic annotation

A protein complex that stably associates with the C-terminus of RNA polymerase II and mediates 3'-end processing of small nuclear RNAs generated by RNA polymerase II.

Genes annotated directly (3):
- AT3G07530 (integrator complex subunit): part of, IEA; IBA
- EMB1895 (ARM repeat superfamily protein): part of, IEA; IBA
- SIEL (ARM repeat superfamily protein): part of, IBA

Identifier: GO:0032039
Parent terms: is a nuclear protein-containing complex
